GO term: 3'-5'-DNA exonuclease activity
Species: Bos taurus
Database: Gene Ontology annotations
Description: Catalysis of the sequential cleavage of mononucleotides from a free 3' terminus of a DNA molecule.
Identifier: GO:0008296
Synonyms: 3'-5' exodeoxyribonuclease activity; 3'-5'-exodeoxyribonuclease activity
Parent terms: is a 3'-5' exonuclease activity; is a DNA exonuclease activity, producing 5'-phosphomonoesters
Child terms with annotated genes: single-stranded DNA 3'-5' DNA exonuclease activity (4); double-stranded DNA 3'-5' DNA exonuclease activity (4)
Aspect: molecular function
Evidence codes: IBA biological aspect of ancestor; IEA electronic annotation; ISS sequence or structural similarity

Genes annotated directly (6):
- NME1 (non-metastatic cells 1, protein (NM23A) expressed in): enables, ISS (occurs in nucleus); IEA
- NME7 (NME/NM23 family member 7): enables, ISS
- POLD1 (DNA polymerase delta 1, catalytic subunit): enables, IBA
- REXO2 (RNA exonuclease 2): enables, ISS; IEA
- TATDN1 (TatD DNase domain containing 1): enables, IEA; ISS; IBA
- TREX1 (three prime repair exonuclease 1): enables, IEA; ISS; IBA

Genes annotated directly: enables, IEA (4):
APEX1, MRE11, EXD2, NME5

Further genes annotated to more specific terms (5):
POLG, RAD9A, TATDN3, APEX2, ISG20
